developmental process
Mus musculus, miEAA, miRPathDB GO Biological process mature

microRNAs (9):
mmu-miR-1a-3p, mmu-miR-1191b-3p, mmu-miR-3058-5p, mmu-miR-34b-3p, mmu-miR-7650-3p, mmu-miR-1901, mmu-miR-133b-3p, mmu-miR-501-5p, mmu-miR-3080-3p
